Organism: Rattus norvegicus
Source: Gene Ontology annotations
Aspect: biological process
Evidence codes: IMP mutant phenotype

Genes annotated directly (2):
- Rhot1 (ras homolog family member T1): involved in, IMP PMID:24302729
- Rnf135 (ring finger protein 135): involved in, IMP PMID:24302729

GO term: establishment of mitochondrion localization by microtubule attachment
The directed movement of a mitochondrion by attachment to a microtubule, followed by elongation of the microtubule by tubulin polymerization.
Identifier: GO:0034640
Synonyms: establishment of mitochondrion localisation by microtubule attachment; mitochondrial localization by microtubule attachment; mitochondrial migration by microtubule attachment; mitochondrion migration by microtubule attachment
Parent terms: is a establishment of mitochondrion localization, microtubule-mediated; is a microtubule polymerization based movement
